# 3'-5'-DNA exonuclease activity

Organism: Rattus norvegicus
Source: Gene Ontology annotations
Aspect: molecular function
Evidence codes: IBA biological aspect of ancestor; IEA electronic annotation; ISO sequence orthology; ISS sequence or structural similarity

Catalysis of the sequential cleavage of mononucleotides from a free 3' terminus of a DNA molecule.

Genes annotated directly (9):
- Mre11 (MRE11 double strand break repair nuclease): enables, IEA; ISO
- Nme1 (NME/NM23 nucleoside diphosphate kinase 1): enables, ISS (occurs in nucleus); ISO
- Nme7 (NME/NM23 family member 7): enables, ISS; ISO
- Nme8 (NME/NM23 family member 8): enables, ISS; ISO
- Pold1 (DNA polymerase delta 1, catalytic subunit): enables, IBA
- Rexo2 (RNA exonuclease 2): enables, ISS; ISO
- Tatdn1 (TatD DNase domain containing 1): enables, IBA; IEA; ISO
- Trex1 (three prime repair exonuclease 1): enables, IBA; IEA; ISO
- Trex2 (three prime repair exonuclease 2): enables, IBA; IEA; ISO

Genes annotated directly: enables, ISO (4):
Apex1, Exd2, Nme5, Rad9a

Further genes annotated to more specific terms (10):
Apex2, Apex2l1, ENSRNOG00000063582, ENSRNOG00000063954, ENSRNOG00000064887, Isg20, Meiob, Pole, Polg, Tatdn3

Identifier: GO:0008296
Synonyms: 3'-5' exodeoxyribonuclease activity; 3'-5'-exodeoxyribonuclease activity
Parent terms: is a 3'-5' exonuclease activity; is a DNA exonuclease activity, producing 5'-phosphomonoesters
Child terms with annotated genes: single-stranded DNA 3'-5' DNA exonuclease activity (6); double-stranded DNA 3'-5' DNA exonuclease activity (9)
